Pathway: BIOCARTA_PARKIN_PATHWAY
Species: Rattus norvegicus
Database: MSigDB C2, Enrichment Map gene sets
Note: members projected from human orthologs

Genes (7):
Gpr37, Ube2g2, Sncaip, Ube2g1, Septin5, Ube2f, Snca
